Organism: Homo sapiens
Source: miEAA, KEGG mature (part 1 of 2)

microRNAs (1742):
hsa-let-7a-2-3p, hsa-let-7a-3p, hsa-let-7a-5p, hsa-let-7b-3p, hsa-let-7b-5p, hsa-let-7c-5p, hsa-let-7d-5p, hsa-let-7e-5p, hsa-let-7f-1-3p, hsa-let-7f-2-3p, hsa-let-7f-5p, hsa-let-7g-3p, hsa-let-7g-5p, hsa-let-7i-5p, hsa-miR-1-3p, hsa-miR-1-5p, hsa-miR-100-5p, hsa-miR-101-3p, hsa-miR-101-5p, hsa-miR-103a-3p, hsa-miR-105-5p, hsa-miR-106a-3p, hsa-miR-106a-5p, hsa-miR-106b-3p, hsa-miR-106b-5p,
hsa-miR-107, hsa-miR-10a-3p, hsa-miR-10a-5p, hsa-miR-10b-5p, hsa-miR-1178-3p, hsa-miR-1179, hsa-miR-1180-3p, hsa-miR-1180-5p, hsa-miR-1184, hsa-miR-1185-1-3p, hsa-miR-1185-2-3p, hsa-miR-1193, hsa-miR-1197, hsa-miR-1199-3p, hsa-miR-1199-5p, hsa-miR-1200, hsa-miR-1205, hsa-miR-1207-5p, hsa-miR-122-5p, hsa-miR-1224-3p, hsa-miR-1224-5p, hsa-miR-1225-3p, hsa-miR-1226-3p, hsa-miR-1227-3p, hsa-miR-1228-3p,
hsa-miR-1228-5p, hsa-miR-1229-3p, hsa-miR-122b-3p, hsa-miR-122b-5p, hsa-miR-1233-3p, hsa-miR-1233-5p, hsa-miR-1234-3p, hsa-miR-1236-3p, hsa-miR-1236-5p, hsa-miR-1237-3p, hsa-miR-1237-5p, hsa-miR-1238-5p, hsa-miR-124-3p, hsa-miR-1243, hsa-miR-1244, hsa-miR-1245b-3p, hsa-miR-1247-3p, hsa-miR-1248, hsa-miR-1249-5p, hsa-miR-1250-3p, hsa-miR-1251-5p, hsa-miR-1252-3p, hsa-miR-1252-5p, hsa-miR-1253, hsa-miR-1255a,
hsa-miR-1255b-2-3p, hsa-miR-1255b-5p, hsa-miR-1257, hsa-miR-125a-3p, hsa-miR-125a-5p, hsa-miR-125b-1-3p, hsa-miR-125b-2-3p, hsa-miR-125b-5p, hsa-miR-126-3p, hsa-miR-1260a, hsa-miR-1260b, hsa-miR-1262, hsa-miR-1263, hsa-miR-1264, hsa-miR-1265, hsa-miR-1266-3p, hsa-miR-1267, hsa-miR-127-5p, hsa-miR-1270, hsa-miR-1271-5p, hsa-miR-1272, hsa-miR-1273h-5p, hsa-miR-1275, hsa-miR-1276, hsa-miR-1277-5p,
hsa-miR-1278, hsa-miR-1279, hsa-miR-128-3p, hsa-miR-1284, hsa-miR-1285-3p, hsa-miR-1286, hsa-miR-1287-3p, hsa-miR-1287-5p, hsa-miR-1288-3p, hsa-miR-1289, hsa-miR-129-2-3p, hsa-miR-129-5p, hsa-miR-1292-3p, hsa-miR-1293, hsa-miR-1294, hsa-miR-1295b-3p, hsa-miR-1296-3p, hsa-miR-1296-5p, hsa-miR-1297, hsa-miR-1298-5p, hsa-miR-1299, hsa-miR-1301-3p, hsa-miR-1302, hsa-miR-1303, hsa-miR-1304-3p,
hsa-miR-1304-5p, hsa-miR-1305, hsa-miR-1306-3p, hsa-miR-1306-5p, hsa-miR-1307-3p, hsa-miR-130a-3p, hsa-miR-130a-5p, hsa-miR-130b-3p, hsa-miR-130b-5p, hsa-miR-132-3p, hsa-miR-1321, hsa-miR-1322, hsa-miR-1323, hsa-miR-1324, hsa-miR-133a-3p, hsa-miR-133b, hsa-miR-134-5p, hsa-miR-1343-5p, hsa-miR-135a-5p, hsa-miR-135b-3p, hsa-miR-136-5p, hsa-miR-137-3p, hsa-miR-138-1-3p, hsa-miR-138-5p, hsa-miR-139-3p,
hsa-miR-139-5p, hsa-miR-140-3p, hsa-miR-141-3p, hsa-miR-141-5p, hsa-miR-142-3p, hsa-miR-142-5p, hsa-miR-143-3p, hsa-miR-143-5p, hsa-miR-144-3p, hsa-miR-144-5p, hsa-miR-145-3p, hsa-miR-145-5p, hsa-miR-1468-3p, hsa-miR-146a-5p, hsa-miR-146b-5p, hsa-miR-1470, hsa-miR-1471, hsa-miR-147a, hsa-miR-148a-3p, hsa-miR-148b-3p, hsa-miR-148b-5p, hsa-miR-149-3p, hsa-miR-149-5p, hsa-miR-150-3p, hsa-miR-150-5p,
hsa-miR-151a-3p, hsa-miR-151a-5p, hsa-miR-152-3p, hsa-miR-153-3p, hsa-miR-153-5p, hsa-miR-1537-3p, hsa-miR-1537-5p, hsa-miR-154-5p, hsa-miR-155-3p, hsa-miR-155-5p, hsa-miR-15a-3p, hsa-miR-15a-5p, hsa-miR-15b-3p, hsa-miR-15b-5p, hsa-miR-16-1-3p, hsa-miR-16-2-3p, hsa-miR-16-5p, hsa-miR-17-3p, hsa-miR-17-5p, hsa-miR-181a-5p, hsa-miR-181b-5p, hsa-miR-181c-5p, hsa-miR-181d-5p, hsa-miR-182-5p, hsa-miR-1825,
hsa-miR-1827, hsa-miR-183-3p, hsa-miR-183-5p, hsa-miR-184, hsa-miR-185-5p, hsa-miR-186-3p, hsa-miR-186-5p, hsa-miR-187-5p, hsa-miR-188-3p, hsa-miR-18a-3p, hsa-miR-18a-5p, hsa-miR-18b-3p, hsa-miR-18b-5p, hsa-miR-1908-5p, hsa-miR-1909-3p, hsa-miR-1909-5p, hsa-miR-190a-3p, hsa-miR-190a-5p, hsa-miR-190b-5p, hsa-miR-191-5p, hsa-miR-1910-3p, hsa-miR-1910-5p, hsa-miR-1911-3p, hsa-miR-1913, hsa-miR-1915-3p,
hsa-miR-1915-5p, hsa-miR-192-3p, hsa-miR-192-5p, hsa-miR-193a-3p, hsa-miR-193a-5p, hsa-miR-193b-3p, hsa-miR-193b-5p, hsa-miR-194-3p, hsa-miR-195-3p, hsa-miR-195-5p, hsa-miR-196a-5p, hsa-miR-196b-5p, hsa-miR-197-3p, hsa-miR-197-5p, hsa-miR-1972, hsa-miR-1976, hsa-miR-198, hsa-miR-199a-3p, hsa-miR-199a-5p, hsa-miR-199b-5p, hsa-miR-19a-3p, hsa-miR-19a-5p, hsa-miR-19b-1-5p, hsa-miR-19b-2-5p, hsa-miR-19b-3p,
hsa-miR-200a-3p, hsa-miR-200a-5p, hsa-miR-200b-3p, hsa-miR-200b-5p, hsa-miR-200c-3p, hsa-miR-200c-5p, hsa-miR-202-3p, hsa-miR-202-5p, hsa-miR-203a-3p, hsa-miR-203a-5p, hsa-miR-203b-3p, hsa-miR-204-3p, hsa-miR-204-5p, hsa-miR-205-3p, hsa-miR-205-5p, hsa-miR-2052, hsa-miR-2053, hsa-miR-2054, hsa-miR-206, hsa-miR-208a-3p, hsa-miR-208b-3p, hsa-miR-20a-3p, hsa-miR-20a-5p, hsa-miR-20b-3p, hsa-miR-20b-5p,
hsa-miR-21-3p, hsa-miR-21-5p, hsa-miR-210-3p, hsa-miR-211-3p, hsa-miR-211-5p, hsa-miR-2110, hsa-miR-2113, hsa-miR-2114-3p, hsa-miR-2114-5p, hsa-miR-2115-3p, hsa-miR-2115-5p, hsa-miR-2116-3p, hsa-miR-2116-5p, hsa-miR-212-3p, hsa-miR-212-5p, hsa-miR-214-3p, hsa-miR-214-5p, hsa-miR-215-5p, hsa-miR-216a-3p, hsa-miR-216a-5p, hsa-miR-216b-3p, hsa-miR-216b-5p, hsa-miR-217-5p, hsa-miR-218-2-3p, hsa-miR-218-5p,
hsa-miR-219a-1-3p, hsa-miR-219a-2-3p, hsa-miR-219a-5p, hsa-miR-219b-3p, hsa-miR-22-3p, hsa-miR-22-5p, hsa-miR-221-3p, hsa-miR-222-3p, hsa-miR-223-3p, hsa-miR-223-5p, hsa-miR-224-3p, hsa-miR-224-5p, hsa-miR-2276-5p, hsa-miR-2277-3p, hsa-miR-2355-3p, hsa-miR-2355-5p, hsa-miR-2392, hsa-miR-23a-3p, hsa-miR-23a-5p, hsa-miR-23b-3p, hsa-miR-23c, hsa-miR-24-2-5p, hsa-miR-24-3p, hsa-miR-2467-3p, hsa-miR-25-3p,
hsa-miR-25-5p, hsa-miR-2681-5p, hsa-miR-2682-3p, hsa-miR-2682-5p, hsa-miR-26a-1-3p, hsa-miR-26a-2-3p, hsa-miR-26a-5p, hsa-miR-26b-5p, hsa-miR-27a-3p, hsa-miR-27b-3p, hsa-miR-28-3p, hsa-miR-28-5p, hsa-miR-2861, hsa-miR-2909, hsa-miR-296-3p, hsa-miR-296-5p, hsa-miR-297, hsa-miR-298, hsa-miR-299-3p, hsa-miR-299-5p, hsa-miR-29a-3p, hsa-miR-29a-5p, hsa-miR-29b-3p, hsa-miR-29c-3p, hsa-miR-300,
hsa-miR-301a-3p, hsa-miR-301a-5p, hsa-miR-301b-3p, hsa-miR-301b-5p, hsa-miR-302a-3p, hsa-miR-302a-5p, hsa-miR-302b-3p, hsa-miR-302b-5p, hsa-miR-302c-3p, hsa-miR-302c-5p, hsa-miR-302d-3p, hsa-miR-302d-5p, hsa-miR-302e, hsa-miR-302f, hsa-miR-3064-3p, hsa-miR-3064-5p, hsa-miR-3065-3p, hsa-miR-3065-5p, hsa-miR-3074-3p, hsa-miR-3074-5p, hsa-miR-30a-3p, hsa-miR-30a-5p, hsa-miR-30b-3p, hsa-miR-30b-5p, hsa-miR-30c-1-3p,
hsa-miR-30c-2-3p, hsa-miR-30c-5p, hsa-miR-30d-3p, hsa-miR-30d-5p, hsa-miR-30e-3p, hsa-miR-30e-5p, hsa-miR-31-5p, hsa-miR-3117-5p, hsa-miR-3118, hsa-miR-3120-3p, hsa-miR-3120-5p, hsa-miR-3121-3p, hsa-miR-3121-5p, hsa-miR-3122, hsa-miR-3124-3p, hsa-miR-3125, hsa-miR-3126-5p, hsa-miR-3129-3p, hsa-miR-3130-5p, hsa-miR-3132, hsa-miR-3133, hsa-miR-3134, hsa-miR-3135a, hsa-miR-3135b, hsa-miR-3136-3p,
hsa-miR-3137, hsa-miR-3138, hsa-miR-3139, hsa-miR-3141, hsa-miR-3143, hsa-miR-3144-3p, hsa-miR-3144-5p, hsa-miR-3145-5p, hsa-miR-3147, hsa-miR-3148, hsa-miR-3149, hsa-miR-3150a-3p, hsa-miR-3150b-3p, hsa-miR-3152-3p, hsa-miR-3152-5p, hsa-miR-3153, hsa-miR-3154, hsa-miR-3156-3p, hsa-miR-3157-3p, hsa-miR-3157-5p, hsa-miR-3158-3p, hsa-miR-3158-5p, hsa-miR-3159, hsa-miR-3160-3p, hsa-miR-3161,
hsa-miR-3163, hsa-miR-3164, hsa-miR-3165, hsa-miR-3168, hsa-miR-3169, hsa-miR-3170, hsa-miR-3173-3p, hsa-miR-3174, hsa-miR-3175, hsa-miR-3176, hsa-miR-3178, hsa-miR-3179, hsa-miR-3180, hsa-miR-3180-3p, hsa-miR-3183, hsa-miR-3184-5p, hsa-miR-3185, hsa-miR-3187-3p, hsa-miR-3189-3p, hsa-miR-3189-5p, hsa-miR-3190-5p, hsa-miR-3191-3p, hsa-miR-3191-5p, hsa-miR-3192-5p, hsa-miR-3194-3p,
hsa-miR-3196, hsa-miR-3197, hsa-miR-3199, hsa-miR-32-5p, hsa-miR-3200-5p, hsa-miR-3201, hsa-miR-3202, hsa-miR-320a-3p, hsa-miR-320b, hsa-miR-320c, hsa-miR-320d, hsa-miR-323a-3p, hsa-miR-323a-5p, hsa-miR-323b-3p, hsa-miR-323b-5p, hsa-miR-324-3p, hsa-miR-324-5p, hsa-miR-326, hsa-miR-328-5p, hsa-miR-329-3p, hsa-miR-330-3p, hsa-miR-330-5p, hsa-miR-331-3p, hsa-miR-331-5p, hsa-miR-335-3p,
hsa-miR-335-5p, hsa-miR-337-3p, hsa-miR-338-3p, hsa-miR-339-5p, hsa-miR-33a-3p, hsa-miR-33b-5p, hsa-miR-340-3p, hsa-miR-340-5p, hsa-miR-342-3p, hsa-miR-342-5p, hsa-miR-345-3p, hsa-miR-345-5p, hsa-miR-34a-3p, hsa-miR-34a-5p, hsa-miR-34b-3p, hsa-miR-34b-5p, hsa-miR-34c-5p, hsa-miR-3529-3p, hsa-miR-3529-5p, hsa-miR-3605-5p, hsa-miR-3606-3p, hsa-miR-3606-5p, hsa-miR-3609, hsa-miR-361-3p, hsa-miR-361-5p,
hsa-miR-3611, hsa-miR-3612, hsa-miR-3613-3p, hsa-miR-3613-5p, hsa-miR-3614-5p, hsa-miR-3616-3p, hsa-miR-3617-5p, hsa-miR-3619-3p, hsa-miR-3619-5p, hsa-miR-362-3p, hsa-miR-362-5p, hsa-miR-3620-3p, hsa-miR-3622a-5p, hsa-miR-3622b-5p, hsa-miR-363-3p, hsa-miR-363-5p, hsa-miR-3646, hsa-miR-3648, hsa-miR-3651, hsa-miR-3652, hsa-miR-3654, hsa-miR-3657, hsa-miR-3658, hsa-miR-3659, hsa-miR-365a-3p,
hsa-miR-365b-3p, hsa-miR-3660, hsa-miR-3662, hsa-miR-3663-3p, hsa-miR-3663-5p, hsa-miR-3664-3p, hsa-miR-3664-5p, hsa-miR-3665, hsa-miR-3666, hsa-miR-3668, hsa-miR-367-3p, hsa-miR-367-5p, hsa-miR-3671, hsa-miR-3672, hsa-miR-3680-3p, hsa-miR-3680-5p, hsa-miR-3681-3p, hsa-miR-3682-5p, hsa-miR-3684, hsa-miR-3685, hsa-miR-3688-3p, hsa-miR-3688-5p, hsa-miR-3689a-3p, hsa-miR-3689a-5p, hsa-miR-3689b-3p,
hsa-miR-3689b-5p, hsa-miR-3689c, hsa-miR-3689d, hsa-miR-3689e, hsa-miR-3689f, hsa-miR-369-3p, hsa-miR-3690, hsa-miR-3691-3p, hsa-miR-3692-3p, hsa-miR-370-3p, hsa-miR-370-5p, hsa-miR-3714, hsa-miR-371a-5p, hsa-miR-371b-3p, hsa-miR-371b-5p, hsa-miR-372-3p, hsa-miR-372-5p, hsa-miR-373-3p, hsa-miR-373-5p, hsa-miR-374a-3p, hsa-miR-374a-5p, hsa-miR-374b-3p, hsa-miR-374b-5p, hsa-miR-374c-3p, hsa-miR-374c-5p,
hsa-miR-375-3p, hsa-miR-376a-3p, hsa-miR-376a-5p, hsa-miR-376b-3p, hsa-miR-376c-3p, hsa-miR-377-3p, hsa-miR-377-5p, hsa-miR-378a-3p, hsa-miR-378a-5p, hsa-miR-379-3p, hsa-miR-379-5p, hsa-miR-380-3p, hsa-miR-380-5p, hsa-miR-381-3p, hsa-miR-382-5p, hsa-miR-383-3p, hsa-miR-383-5p, hsa-miR-384, hsa-miR-3907, hsa-miR-3908, hsa-miR-3909, hsa-miR-3910, hsa-miR-3911, hsa-miR-3912-5p, hsa-miR-3913-3p,
hsa-miR-3913-5p, hsa-miR-3915, hsa-miR-3916, hsa-miR-3918, hsa-miR-3919, hsa-miR-3922-3p, hsa-miR-3922-5p, hsa-miR-3924, hsa-miR-3925-3p, hsa-miR-3926, hsa-miR-3927-3p, hsa-miR-3927-5p, hsa-miR-3928-3p, hsa-miR-3929, hsa-miR-3934-5p, hsa-miR-3937, hsa-miR-3940-3p, hsa-miR-3940-5p, hsa-miR-3941, hsa-miR-3942-3p, hsa-miR-3942-5p, hsa-miR-3943, hsa-miR-3944-5p, hsa-miR-3973, hsa-miR-3976,
hsa-miR-3977, hsa-miR-3978, hsa-miR-409-3p, hsa-miR-410-3p, hsa-miR-410-5p, hsa-miR-411-3p, hsa-miR-421, hsa-miR-423-3p, hsa-miR-423-5p, hsa-miR-424-5p, hsa-miR-425-3p, hsa-miR-425-5p, hsa-miR-4252, hsa-miR-4254, hsa-miR-4256, hsa-miR-4257, hsa-miR-4260, hsa-miR-4261, hsa-miR-4262, hsa-miR-4264, hsa-miR-4265, hsa-miR-4266, hsa-miR-4267, hsa-miR-4268, hsa-miR-4269,
hsa-miR-4270, hsa-miR-4271, hsa-miR-4272, hsa-miR-4273, hsa-miR-4275, hsa-miR-4276, hsa-miR-4279, hsa-miR-4281, hsa-miR-4282, hsa-miR-4283, hsa-miR-4284, hsa-miR-4286, hsa-miR-4289, hsa-miR-429, hsa-miR-4290, hsa-miR-4291, hsa-miR-4292, hsa-miR-4293, hsa-miR-4294, hsa-miR-4295, hsa-miR-4296, hsa-miR-4297, hsa-miR-4298, hsa-miR-4300, hsa-miR-4302,
hsa-miR-4303, hsa-miR-4305, hsa-miR-4306, hsa-miR-4307, hsa-miR-4308, hsa-miR-431-5p, hsa-miR-4310, hsa-miR-4311, hsa-miR-4312, hsa-miR-4313, hsa-miR-4316, hsa-miR-4317, hsa-miR-4319, hsa-miR-432-3p, hsa-miR-432-5p, hsa-miR-4322, hsa-miR-4324, hsa-miR-4325, hsa-miR-4326, hsa-miR-4327, hsa-miR-4328, hsa-miR-4329, hsa-miR-433-3p, hsa-miR-4330, hsa-miR-4418,
hsa-miR-4421, hsa-miR-4422, hsa-miR-4423-5p, hsa-miR-4425, hsa-miR-4426, hsa-miR-4428, hsa-miR-4429, hsa-miR-4430, hsa-miR-4432, hsa-miR-4433a-3p, hsa-miR-4433b-3p, hsa-miR-4434, hsa-miR-4435, hsa-miR-4436a, hsa-miR-4436b-3p, hsa-miR-4436b-5p, hsa-miR-4437, hsa-miR-4438, hsa-miR-4441, hsa-miR-4445-5p, hsa-miR-4446-3p, hsa-miR-4447, hsa-miR-4450, hsa-miR-4451, hsa-miR-4454,
hsa-miR-4455, hsa-miR-4456, hsa-miR-4458, hsa-miR-4464, hsa-miR-4465, hsa-miR-4467, hsa-miR-4468, hsa-miR-4469, hsa-miR-4470, hsa-miR-4472, hsa-miR-4473, hsa-miR-4474-3p, hsa-miR-4474-5p, hsa-miR-4476, hsa-miR-4477a, hsa-miR-4478, hsa-miR-448, hsa-miR-4481, hsa-miR-4482-5p, hsa-miR-4483, hsa-miR-4485-5p, hsa-miR-4486, hsa-miR-4487, hsa-miR-4488, hsa-miR-4491,
hsa-miR-4492, hsa-miR-4493, hsa-miR-4495, hsa-miR-4498, hsa-miR-4499, hsa-miR-449a, hsa-miR-449b-3p, hsa-miR-449b-5p, hsa-miR-449c-5p, hsa-miR-4500, hsa-miR-4503, hsa-miR-4504, hsa-miR-4505, hsa-miR-4509, hsa-miR-450a-1-3p, hsa-miR-450a-2-3p, hsa-miR-450b-3p, hsa-miR-450b-5p, hsa-miR-4510, hsa-miR-4512, hsa-miR-4514, hsa-miR-4515, hsa-miR-4516, hsa-miR-4517, hsa-miR-4519,
hsa-miR-451a, hsa-miR-451b, hsa-miR-452-5p, hsa-miR-4520-5p, hsa-miR-4521, hsa-miR-4523, hsa-miR-4524a-3p, hsa-miR-4524a-5p, hsa-miR-4524b-3p, hsa-miR-4524b-5p, hsa-miR-4525, hsa-miR-4526, hsa-miR-4527, hsa-miR-4528, hsa-miR-4531, hsa-miR-4533, hsa-miR-4534, hsa-miR-4537, hsa-miR-454-3p, hsa-miR-455-3p, hsa-miR-4632-5p, hsa-miR-4633-3p, hsa-miR-4634, hsa-miR-4635, hsa-miR-4637,
hsa-miR-4638-5p, hsa-miR-4640-3p, hsa-miR-4642, hsa-miR-4643, hsa-miR-4644, hsa-miR-4645-5p, hsa-miR-4646-5p, hsa-miR-4647, hsa-miR-4648, hsa-miR-4649-3p, hsa-miR-4649-5p, hsa-miR-4650-3p, hsa-miR-4650-5p, hsa-miR-4651, hsa-miR-4652-3p, hsa-miR-4652-5p, hsa-miR-4653-3p, hsa-miR-4654, hsa-miR-4655-5p, hsa-miR-4657, hsa-miR-4658, hsa-miR-4659a-3p, hsa-miR-4659a-5p, hsa-miR-4659b-3p, hsa-miR-4659b-5p,
hsa-miR-466, hsa-miR-4660, hsa-miR-4661-3p, hsa-miR-4662a-3p, hsa-miR-4662b, hsa-miR-4664-5p, hsa-miR-4665-3p, hsa-miR-4665-5p, hsa-miR-4666a-3p, hsa-miR-4666a-5p, hsa-miR-4666b, hsa-miR-4667-3p, hsa-miR-4668-3p, hsa-miR-4668-5p, hsa-miR-4669, hsa-miR-4670-3p, hsa-miR-4671-3p, hsa-miR-4672, hsa-miR-4673, hsa-miR-4676-5p, hsa-miR-4677-5p, hsa-miR-4678, hsa-miR-4679, hsa-miR-4680-3p, hsa-miR-4681,
hsa-miR-4682, hsa-miR-4683, hsa-miR-4684-3p, hsa-miR-4685-5p, hsa-miR-4687-5p, hsa-miR-4688, hsa-miR-4689, hsa-miR-4690-3p, hsa-miR-4691-3p, hsa-miR-4691-5p, hsa-miR-4692, hsa-miR-4693-3p, hsa-miR-4694-3p, hsa-miR-4695-3p, hsa-miR-4695-5p, hsa-miR-4697-3p, hsa-miR-4697-5p, hsa-miR-4698, hsa-miR-4699-3p, hsa-miR-4700-3p, hsa-miR-4701-3p, hsa-miR-4701-5p, hsa-miR-4703-3p, hsa-miR-4703-5p, hsa-miR-4704-3p,
hsa-miR-4705, hsa-miR-4708-5p, hsa-miR-4709-3p, hsa-miR-4709-5p, hsa-miR-4710, hsa-miR-4711-3p, hsa-miR-4711-5p, hsa-miR-4712-3p, hsa-miR-4712-5p, hsa-miR-4713-5p, hsa-miR-4714-3p, hsa-miR-4714-5p, hsa-miR-4715-3p, hsa-miR-4715-5p, hsa-miR-4716-3p, hsa-miR-4716-5p, hsa-miR-4717-3p, hsa-miR-4717-5p, hsa-miR-4718, hsa-miR-4719, hsa-miR-4720-3p, hsa-miR-4721, hsa-miR-4722-3p, hsa-miR-4722-5p, hsa-miR-4723-3p

microRNA set: p53 signaling pathway
